Set: Western equine encephalitis virus NTPase
Species: Homo sapiens
Database: Enrichr library Virus-Host PPI P-HIPSTer 2020
Set type: human proteins that interact, or are predicted to interact, with a virus or viral protein
Resource: http://phipster.org/

Genes (13):
- YWHAG (tyrosine 3-monooxygenase/tryptophan 5-monooxygenase activation protein gamma)
- SFN (stratifin)
- DYNLL2 (dynein light chain LC8-type 2)
- ELAVL1 (ELAV like RNA binding protein 1)
- DYNLL1 (dynein light chain LC8-type 1)
- BRCA1 (BRCA1 DNA repair associated)
- YWHAQ (tyrosine 3-monooxygenase/tryptophan 5-monooxygenase activation protein theta)
- YWHAE (tyrosine 3-monooxygenase/tryptophan 5-monooxygenase activation protein epsilon)
- DNAL4 (dynein axonemal light chain 4)
- UBC (ubiquitin C)
- YWHAB (tyrosine 3-monooxygenase/tryptophan 5-monooxygenase activation protein beta)
- YWHAH (tyrosine 3-monooxygenase/tryptophan 5-monooxygenase activation protein eta)
- YWHAZ (tyrosine 3-monooxygenase/tryptophan 5-monooxygenase activation protein zeta)
